Organism: Xenopus laevis
Source: Gene Ontology annotations
Aspect: molecular function
Evidence codes: IEA electronic annotation

Genes annotated directly (3):
- slc29a2.L (solute carrier family 29 (equilibrative nucleoside transporter), member 2 L homeolog): enables, IEA
- slc29a1.L (solute carrier family 29 member 1 (Augustine blood group) L homeolog): enables, IEA
- slc29a1.S (solute carrier family 29 member 1 (Augustine blood group) S homeolog): enables, IEA

GO term: uridine transmembrane transporter activity
Enables the transfer of uridine, uracil riboside, from one side of a membrane to the other.
Identifier: GO:0015213
Parent terms: is a pyrimidine nucleoside transmembrane transporter activity
